Set: NUDT10
Species: Homo sapiens
Database: Harmonizome dataset Pathway Commons Protein-Protein Interactions
Description: nudix (nucleoside diphosphate linked moiety X)-type motif 10. This gene is a member of the nudix (nucleoside diphosphate linked moiety X)-type motif containing family. The encoded protein is a phosphohydrolase and may regulate the turnover of diphosphoinositol polyphosphates. The turnover of these high-energy diphosphoinositol polyphosphates represents a molecular switching activity with important regulatory consequences. Molecular switching by diphosphoinositol polyphosphates may contribute to the regulation of intracellular trafficking. In some populations putative prostate cancer susceptibility alleles have been identified for this gene. Alternatively spliced transcript variants, which differ only in the 5' UTR, have been found for this gene. [provided by RefSeq, Feb 2015] (NCBI Entrez Gene Database, 170685)
Link: http://www.ncbi.nlm.nih.gov/gene/170685
Set type: interacting protein
Association: protein-protein associations from low-throughput or high-throughput protein-protein interaction data
Measurement: association by data aggregation

Genes (2):
- RASSF1 (Ras association domain family member 1)
- UBC (ubiquitin C)
